Organism: Homo sapiens
Source: Harmonizome dataset DISEASES Text-mining Gene-Disease Association Evidence Scores
Set type: disease
Association: gene-disease associations from automated text-mining of biomedical literature
Measurement: association by text-mining

Genes (112):
HBA1 ATRX HBA2 HBG2 HBZ HBE1 HBB SCN2A HBQ1 NPRL3 HBD SMARCA4 SMARCA2 G6PD SMARCA1 DNMT3L KRT40 FTL AHSP FTH1 DAXX MED20 IGBP1 CBX5 SAMHD1
LUC7L EPB41 OPHN1 RAD54L2 SPTB TFRC SOX8 ARHGDIG PHPT1 HBS1L PIGH EPPIN BAIAP3 BTAF1 MECP2 PQBP1 UGT1A1 DPM2 IGHA2 PKLR PIGC CHD3 EPB42 ITGA2B PIGP
MED25 PGD INTU PKM BCL11A TF NDUFA5 SLC4A1 H3C4 H3C2 H3C11 H3C8 H3C7 H3C12 SLC16A2 H3C6 H3C10 H3C1 H3C3 DNAH8 PIP4K2A RAD54L SMARCA5 UGT1A6 BTG3
PSMA2 RTN3 FABP9 TRIM5 HP HPR PLEKHG5 SOX9 HBG1 CYGB OR51B5 SCARB2 PLEKHN1 CD36 H3-3B H3-3A ADO PDS5B KDM5C DMRT1 SRY SOX10 SCARB1 CD59 PML
ADCY9 SLC6A8 PTK2 FNDC3A ACKR1 ADD2 RPS6KA3 ACTB MTHFR PGK1 MYB POLL

Gene set: alpha thalassemia
Alpha thalassemia is a thalassemia involving the genes HBA1and HBA2 hemoglobin genes. (Human Disease Ontology, DOID_1099)
